mitochondrial complex V (ATP synthase) deficiency
Saccharomyces cerevisiae S288C, Alliance of Genome Resources disease annotations

A mitochondrial metabolism disease characterized by impaired function of one or more of the proteins making up the mitochondrial proton-transporting ATP synthase complex.

Identifier: DOID:0111143
Parent terms: is a mitochondrial metabolism disease
Child terms with annotated genes: mitochondrial complex V (ATP synthase) deficiency nuclear type 1 (1); mitochondrial complex V (ATP synthase) deficiency nuclear type 3 (1); mitochondrial complex V (ATP synthase) deficiency nuclear type 4 (1); mitochondrial complex V (ATP synthase) deficiency nuclear type 5 (1); mitochondrial complex V (ATP synthase) deficiency nuclear type 7 (1)
Evidence codes: IEA electronic annotation

Associated genes (1):
- OLI1 (F0 ATP synthase subunit c): implicated via orthology, IEA based on ATPsynC (Dme)

Further genes annotated to more specific terms (5):
ATP16, ATP5, ATP15, ATP12, ATP1
